Organism: Homo sapiens
Source: Harmonizome dataset COMPARTMENTS Text-mining Protein Localization Evidence Scores
Set type: cellular component
Association: protein-cellular component associations from automated text-mining of biomedical literature
Measurement: association by text-mining

Genes (36):
NEDD1, HAUS6, PCNT, CNTLN, CEP72, TUBGCP2, CEP192, CDK5RAP2, KIZ, FIGN, NINL, PLK1, TUBGCP4, MZT2B, MZT2A, AKAP9, CEP55, NEK9, BLOC1S2, CLASP2, CDK1, NUP107, NIN, NDC80, TPX2,
AXIN2, SPAST, NME7, AXIN1, MAP4, TUBA1A, CALM3, CALM2, CALM1, MAP2, MAPT

Gene list: gamma-tubulin large complex
A complex of gamma tubulin and associated proteins thought to be formed by multimerization of gamma-tubulin small complexes. An example of this structure is found in Schizosaccharomyces pombe. (Gene Ontology, GO_0000931)
